# regulation of cytoplasmic translational fidelity

Organism: Aspergillus nidulans FGSC A4
Source: Gene Ontology annotations
Aspect: biological process
Evidence codes: IEA electronic annotation

Any process that modulates the ability of the cytoplasmic translational apparatus to interpret the genetic code.

Genes annotated directly (2):
- ANIA_02294 (Elongator subunit ELP3): involved in, IEA
- ANIA_10551 (Elongator subunit IKI3): involved in, IEA

Identifier: GO:0140018
Parent terms: is a regulation of translational fidelity; is a regulation of cytoplasmic translational elongation
